transcription regulator complex
Dictyostelium discoideum, Gene Ontology annotations

A protein complex that is capable of associating with DNA by direct binding, or via other DNA-binding proteins or complexes, and regulating transcription.

Identifier: GO:0005667
Parent terms: is a protein-containing complex
Child terms with annotated genes: RNA polymerase I transcription regulator complex (1); transcription repressor complex (5); snRNA-activating protein complex (3); RNA polymerase II transcription regulator complex (54); RNA polymerase III transcription regulator complex (11)
Aspect: cellular component
Evidence codes: IBA biological aspect of ancestor; IEA electronic annotation; ISS sequence or structural similarity

Genes annotated directly (6):
- DDB_G0270054 (ssDNA-binding transcriptional regulator): part of, ISS; IBA
- DDB_G0275335 (ssDNA-binding transcriptional regulator): part of, ISS; IBA
- hbx4 (homeodomain containing protein): part of, IBA
- med23 (hypothetical protein): part of, IBA
- med25 (hypothetical protein): part of, IBA
- rblA (Rb-like protein): part of, ISS; IBA

Genes annotated directly: part of, IEA (6):
- DDB_G0272264 (hypothetical protein)
- DDB_G0279179 (hypothetical protein)
- DDB_G0282499 (transcription factor E2F/dimerisation partner family protein)
- DDB_G0288967 (hypothetical protein)
- E2F (transcription factor E2F/dimerisation partner family protein)
- tfdp2 (transcription factor E2F/dimerisation partner family protein)

Further genes annotated to more specific terms (72):
- bdp1 (myb domain-containing protein)
- brf1 (TATA box-binding protein-associated factor, RNA polymerase III, subunit 2)
- cdk7 (CDK family protein kinase)
- cycH (hypothetical protein)
- DDB_G0268506 (hypothetical protein)
- DDB_G0268982 (hypothetical protein)
- DDB_G0273231 (hypothetical protein)
- DDB_G0273391 (hypothetical protein)
- DDB_G0273593 (hypothetical protein)
- DDB_G0273679 (hypothetical protein)
- DDB_G0274333 (hypothetical protein)
- DDB_G0274687 (hypothetical protein)
- DDB_G0274953 (hypothetical protein)
- DDB_G0275091 (hypothetical protein)
- DDB_G0275127 (hypothetical protein)
- DDB_G0277311 (hypothetical protein)
- DDB_G0277685 (hypothetical protein)
- DDB_G0279565 (hypothetical protein)
- DDB_G0280261 (hypothetical protein)
- DDB_G0280913 (hypothetical protein)
- DDB_G0281497 (hypothetical protein)
- DDB_G0284281 (hypothetical protein)
- DDB_G0285493 (hypothetical protein)
- DDB_G0290591 (winged helix DNA-binding domain-containing protein)
- DDB_G0293830 (hypothetical protein)
- dr1 (hypothetical protein)
- drap1 (hypothetical protein)
- gtf2a1 (transcription factor IIA, large chain)
- gtf2a2 (transcription factor IIA, small chain)
- gtf2e1-1 (transcription factor IIE)
- gtf2e1-2 (transcription factor IIE)
- gtf2e2 (transcription initiation factor IIE subunit beta)
- gtf2f1 (transcription initiation factor IIF subunit alpha)
- gtf2f2 (TFIIF subunit)
- gtf2h1 (general transcription factor IIH component)
- gtf2h2 (TFIIH subunit)
- gtf2h3 (general transcription factor IIH, polypeptide 3)
- gtf2h4 (TFIIH subunit)
- gtf2h5 (transcription initiation factor IIH5)
- gtf3c5 (transcription factor IIIC-epsilon subunit)
- lin9 (RmlC-like cupin family protein)
- med10 (hypothetical protein)
- med11 (hypothetical protein)
- med14 (hypothetical protein)
- med17 (hypothetical protein)
- med18 (hypothetical protein)
- med20 (hypothetical protein)
- med22 (hypothetical protein)
- med31 (hypothetical protein)
- med4 (hypothetical protein)
- med6 (hypothetical protein)
- med7 (hypothetical protein)
- med9 (hypothetical protein)
- mnat1 (CDK-activating kinase assembly factor MAT1)
- mybL (hypothetical protein)
- nfyA (hypothetical protein)
- nfyB (hypothetical protein)
- nfyC-1 (hypothetical protein)
- nfyC-2 (hypothetical protein)
- repB (transcription factor IIH subunit)
- repD (transcription factor IIH component)
- taf1 (HAF group protein)
- taf11 (TFIID subunit)
- taf12 (TFIID subunit)
- taf13 (TFIID subunit)
- taf2 (TFIID subunit)
- taf5 (TFIID subunit)
- taf6 (TATA-binding protein-associated-factor)
- taf7 (TFIID subunit)
- taf9 (TFIID subunit)
- tbpA (TATA-binding protein)
- TFIIIC3 (transcription factor IIIC-gamma subunit)
